hypophosphatemic nephrolithiasis/osteoporosis 2
Xenopus tropicalis, Alliance of Genome Resources disease annotations

A hypophosphatemic nephrolithiasis/osteoporosis that has material basis in heterozygous mutation in the SLC9A3R1 gene on chromosome 17q25.1.

Identifier: DOID:0080078
Synonyms: NHERF1-RELATED CONDITION; NPHLOP2
Parent terms: is a autosomal dominant disease; is a hypophosphatemic nephrolithiasis/osteoporosis; is a renal tubular transport disease
Evidence codes: IEA electronic annotation

Associated genes (4):
- pdzk1 (PDZ domain containing 1): implicated via orthology, IEA based on CG10939 (Dme)
- nherf2 (NHERF family PDZ scaffold protein 2): implicated via orthology, IEA based on CG10939 (Dme)
- nherf4 (NHERF family PDZ scaffold protein 4): implicated via orthology, IEA based on CG10939 (Dme)
- nherf1 (NHERF family PDZ scaffold protein 1): implicated via orthology, IEA based on CG10939 (Dme), NHERF1 (Hsa)
